# startle response

Organism: Danio rerio
Source: Gene Ontology annotations
Aspect: biological process
Evidence codes: IDA direct assay; IGI genetic interaction; IMP mutant phenotype

An action or movement due to the application of a sudden unexpected stimulus.

Genes annotated directly (13):
- brf2 (BRF2 general transcription factor IIIB subunit): acts upstream of or within, IMP PMID:40229899
- erbb3b (erb-b2 receptor tyrosine kinase 3b): acts upstream of or within, IMP PMID:16875686
- get1 (guided entry of tail-anchored proteins factor 1): acts upstream of or within, IMP PMID:27458190
- glra4a (glycine receptor, alpha 4a): acts upstream of or within, IMP PMID:29445326
- maoa (monoamine oxidase a): acts upstream of or within, IMP PMID:34881779
- otofa (otoferlin a): acts upstream of or within, IDA PMID:27458190
- psen2 (presenilin 2): acts upstream of or within, IMP PMID:36766721
- pth2 (parathyroid hormone 2): acts upstream of or within, IMP PMID:35243231
- slc18a2 (solute carrier family 18 member 2): acts upstream of or within, IMP PMID:34403568
- tlcd3ba (TLC domain containing 3Ba): acts upstream of or within, IGI with ZFIN:ZDB-GENO-240603-7 PMID:34984324
- tlcd3bb (TLC domain containing 3Bb): acts upstream of or within, IGI with ZFIN:ZDB-GENO-240603-7 PMID:34984324
- trrap (transformation/transcription domain-associated protein): involved in, IMP PMID:31231791
- ush1c (Usher syndrome 1C): acts upstream of or within, IMP PMID:21757509

Identifier: GO:0001964
Parent terms: is a response to external stimulus; is a neuromuscular process
